Organism: Homo sapiens
Source: Harmonizome
Biomolecular interactions between metabolites and proteins curated from experimental studies

## gamma-Glutamylcysteine
Genes: GCLC, GCLM, GGCT, GSS

## Thymine
A pyrimidine nucleobase that is uracil in which the hydrogen at position 5 is replaced by a methyl group. (Chemical Entities of Biological Interest Ontology, CHEBI_17821)
Genes: DPYD, TYMP

## Cytidine 5'-diphosphocholine
Genes: CEPT1, CHPT1, PCYT1A, PCYT1B

## N-Acetyl-glucosamine 6-phosphate
Genes: AMDHD2, GNPNAT1, NAGK, PGM3

## beta-Alanyl-L-arginine
A dipeptide that has formula C9H19N5O3. (Chemical Entities of Biological Interest Ontology, CHEBI_28712)
Genes: CARNS1

## Tyramine
Genes: AOC3, DDC, MAOA, MAOB, TYR

## Liothyronine
Genes: THPO

## 27-Deoxy-5beta-cyprinol
Genes: CYP27A1

## Caffeine
A trimethylxanthine in which the three methyl groups are located at positions 1, 3, and 7. A purine alkaloid that occurs naturally in tea and coffee. (Chemical Entities of Biological Interest Ontology, CHEBI_27732)
Genes: CYP1A2

## N-Acetylserotonin
A member of the class of hydroxyindoles that is the N-acetyl derivative of serotonin. (Chemical Entities of Biological Interest Ontology, CHEBI_17697)
Genes: AANAT, ASMT

## Orotic acid
Genes: DHODH

## Sarcosine
Genes: DMGDH, GNMT, PIPOX, SARDH

## L-Noradrenaline
Genes: COMT, DBH, MAOA, MAOB, PNMT

## 4-(2-Amino-3-hydroxyphenyl)-2,4-dioxobutanoic acid
A dioxo monocarboxylic acid that has formula C10H9NO5. (Chemical Entities of Biological Interest Ontology, CHEBI_27593)
Genes: AADAT, KYAT1, KYAT3

## (3S)-3-Hydroxy-N6,N6,N6-trimethyl-L-lysine
Genes: TMLHE

## Xanthosine
A purine nucleoside in which xanthine is attached to ribofuranose via a beta-N(9)-glycosidic bond. (Chemical Entities of Biological Interest Ontology, CHEBI_18107)
Genes: NT5C1B-RDH14, PNP

## 21-Hydroxy-5beta-pregnane-3,11,20-trione
Genes: AKR1C4

## Cys-Gly
Genes: ANPEP, GGT1, GGT5, GGT6, GGT7

## Zymosterol
A 3beta-sterol that has formula C27H44O. (Chemical Entities of Biological Interest Ontology, CHEBI_18252)
Genes: DHCR24, GLB1, HSD17B7

## 2'-Deoxyinosine 5'-phosphate
Genes: ITPA, NT5C1B-RDH14, NUDT16

## 1,2-Dihydroxy-3-keto-5-methylthiopentene
Genes: ADI1, ENOPH1

## Phenylacetic acid
A monocarboxylic acid that is benzene substituted with a carboxymethyl functional group. (Chemical Entities of Biological Interest Ontology, CHEBI_30745)
Genes: ALDH3A1

## L-2-Amino-3-oxobutanoic acid
A 2-amino-3-oxobutanoic acid that has formula C4H7NO3. (Chemical Entities of Biological Interest Ontology, CHEBI_40673)
Genes: GCAT

## Cholesterol ester
Genes: CEL, SOAT1

## D-Glucono-1,5-lactone 6-phosphate
Genes: G6PD, PGLS

## Leucine
Genes: BCAT1, BCAT2, LARS1, LARS2

## CDP-Ethanolamine
A phosphoethanolamine consisting of ethanolamine having a cytidine 5'-diphosphate moiety attached to the oxygen. (Chemical Entities of Biological Interest Ontology, CHEBI_16732)
Genes: CEPT1, PCYT2, SELENOI

## dTMP
Genes: DTYMK, ENPP1, ENTPD8, NT5C1B-RDH14, TK1, TYMS

## Deamino-NAD+
Genes: ENPP1, NADSYN1, NMNAT1, NMNAT2, NMNAT3, NUDT12

## Inositol 3-phosphate
Genes: IMPA1, IMPA2, INPP4A, INPP4B, ISYNA1


Collection: MW Enzyme Metabolite Associations
